# increased susceptibility to otitis media

Organism: Mus musculus (genes given as human orthologs)
Source: Harmonizome dataset MPO Gene-Phenotype Associations
Set type: phenotype
Association: gene-phenotype associations from phenotyping studies of knockout mice
Measurement: association by various assays depending on phenotype

greater likelihood of middle ear inflammation, with an accumulation of a thick, mucous-like fluid; usually associated with a viral or bacterial respiratory infection (Mammalian Phenotype Ontology, MP_0001850)

Genes (25):
- CBY1 (chibby 1, beta catenin antagonist)
- CHD7 (chromodomain helicase DNA binding protein 7)
- CTNNB1 (catenin beta 1)
- DNAH5 (dynein axonemal heavy chain 5)
- DPCD (deleted in primary ciliary dyskinesia homolog (mouse))
- E2F4 (E2F transcription factor 4)
- EYA4 (EYA transcriptional coactivator and phosphatase 4)
- FBXO11 (F-box protein 11)
- FGFR1 (fibroblast growth factor receptor 1)
- IDUA (alpha-L-iduronidase)
- ISL1 (ISL LIM homeobox 1)
- KIF27 (kinesin family member 27)
- MECOM (MDS1 and EVI1 complex locus)
- MUC5B (mucin 5B, oligomeric mucus/gel-forming)
- NAGLU (N-acetyl-alpha-glucosaminidase)
- PHEX (phosphate regulating endopeptidase X-linked)
- RPL38 (ribosomal protein L38)
- SALL4 (spalt like transcription factor 4)
- SH3PXD2B (SH3 and PX domains 2B)
- STK36 (serine/threonine kinase 36)
- TBX1 (T-box transcription factor 1)
- TGIF1 (TGFB induced factor homeobox 1)
- TP73 (tumor protein p73)
- TTLL1 (TTL family tubulin polyglutamylase complex subunit L1)
- ULK4 (unc-51 like kinase 4)

Link: http://www.informatics.jax.org/searches/Phat.cgi?id=MP:0001850
